protein localization to basal ectoplasmic specialization
Rattus norvegicus, Gene Ontology annotations

A process in which a protein is transported to, or maintained in, a location within a basal ectoplasmic specialization.

Identifier: GO:0120145
Synonyms: protein localisation in basal ectoplasmic specialization; protein localisation to basal ectoplasmic specialization; protein localization in basal ectoplasmic specialization
Parent terms: is a protein localization to cell-cell junction
Aspect: biological process
Evidence codes: IMP mutant phenotype

Genes annotated directly (1):
- Cttn (cortactin): involved in, IMP PMID:34426822
